Organism: Homo sapiens
Source: Rat Genome Database disease ontology annotations
Evidence codes: IAGP association of genotype and phenotype

Genes annotated directly (7):
- DOCK8 (dedicator of cytokinesis 8): IAGP from ClinVar PMID:25741868
- EP300 (EP300 lysine acetyltransferase): IAGP from ClinVar PMID:25741868
- F8 (coagulation factor VIII): IAGP from ClinVar
- FGF10 (fibroblast growth factor 10): IAGP from ClinVar PMID:25741868
- GABRG2 (gamma-aminobutyric acid type A receptor subunit gamma2): IAGP from ClinVar PMID:25741868
- RPS19 (ribosomal protein S19): IAGP from ClinVar PMID:10753603
- SMARCA2 (SWI/SNF related BAF chromatin remodeling complex subunit ATPase 2): IAGP from ClinVar PMID:22366787

Disease: Pallor
A clinical manifestation consisting of an unnatural paleness of the skin.
Identifier: DOID:9005736
Synonyms: Pallors
Parent terms: is a Skin Manifestations
